# Malignant neoplasm of liver

Organism: Homo sapiens
Source: Enrichr library DisGeNET
Set type: genes associated with a disease
Resource: https://www.disgenet.org

Genes (804):
SEPTIN2 ABCB1 ABCB5 ABCC1 ABCC3 ABCD1 ABL1 ABO ABTB3 ACADL ACAT1 ACE ACHE ACKR3 ACOT1 ACSL4 ADAM12 ADAMTS13 ADAMTS17 ADARB1 ADH1C AFP AGT AGTR1 AHR
AIMP2 AKR1B1 AKR1B10 AKR1C2 AKR7A2 AKT1 AKT3 ALCAM ALDH2 ALG1L1P ALPI ALX4 ANAPC11 ANPEP ANXA2 ANXA3 ANXA4 ANXA6 ANXA7 APC APCS APEX1 API5 APOBEC3A APOBEC3A_B
APOBEC3B APOBEC3G AQP5 AREG ARF6 ARHGAP1 ARID1A ARID2 ARNT ARRB1 ARRB2 ASH1L ASIP ASL ASNS ASPH ATAD2 ATF3 ATF4 ATN1 ATP7B AURKA AXIN1 AZGP1 BAP1
BAX BBC3 BCL2 BCL2L1 BECN1 BGLAP BIRC5 BMI1 BMP2 BMP4 BRAF BRI3BP BSG BTF3P11 BTG1 CA3 CADM1 CALD1 CALM1 CALM2 CALM3 CAMK4 CAMKK2 CARD8 CASP3
CAV1 CBLL2 CBX5 CCDC134 CCL5 CCNA2 CCNB1 CCND1 CCR4 CCR5 CD24 CD34 CD44 CD47 CD82 CD83 CDC25C CDH1 CDH17 CDHR2 CDK2 CDK4 CDKN1B CDKN2A CDKN3
CEACAM5 CEBPA CEBPB CEBPD CELF1 CFH CGREF1 CHD4 CHKA CHN2 CHPT1 CIDEA CIRBP CKS1B CKS1BP7 CLDN3 CLEC2B CLEC7A CLIP1 CLIP2 CLSTN2 COL18A1 COMMD3-BMI1 COMT CPEB4
CPS1 CPT1B CRABP1 CREB1 CSE1L CSF2 CSF3 CSMD1 CTAG1A CTAG1B CTAG2 CTCF CTCFL CTDSP1 CTNNB1 CTTN CUL3 CUL4A CXCL11 CXCL8 CXCR4 CYP17A1 CYP2B6 CYP2D6 CYP2E1
DACT2 DCD DCN DCTN6 DDIT3 DDX3X DDX54 DECR1 DHDDS DIO3 DIRAS3 DLC1 DLEC1 DLK1 DNAJB1 DNLZ DNMT1 DPP10 DRAM1 DUSP16 DYNLL1 E2F1 EED EFNB2 EGF
EGFR EGLN3 EGR1 EIF2S1 EIF2S2 EIF2S3 EIF3I EIF4E ENG ENPP2 EPAS1 EPCAM EPHA3 EPHB2 ERBB2 ESM1 ESR1 ESRRA ETNPPL EXO1 EXOSC2 EZH2 F2 FAH FAS
FASN FBP1 FBRS FBXO8 FER FGF19 FGR FHIT FHL2 FHL3 FLCN FLT4 FN1 FOSB FOXA1 FOXC1 FOXM1 FOXO3 FRK FSD1 FSD1L FST FUBP1 FXYD5 G6PD
GABPA GADD45B GADL1 GALNT14 GAPDH GATA4 GDF15 GEMIN4 GGPS1 GJA1 GJA8 GJB1 GLI1 GLUL GNL3 GNMT GOLM1 GPC3 GPT GPX2 GPX3 GRK2 GRN GSC GSDMB
GSTK1 GSTM1 GSTP1 GTF2I H19 HAGLR HCFC1 HDAC1 HDAC2 HDAC3 HDAC6 HDAC8 HEBP2 HERC3 HFE HGF HGS HHIP HIF1A HIGD2A HK2 HLA-A HLA-DRB1 HLA-DRB4 HLF
HMBS HMGA2 HMGB1 HMOX1 HNF1A HNF4A HNRNPA1 HNRNPA1P10 HNRNPA2B1 HNRNPC HNRNPDL HOTAIR HPD HPGDS HPSE HRAS HSD17B4 HSDL2 HSP90AA1 HSP90B1 HSPA5 HSPA9 HSPB1 HSPB2 HSPB3
HSPG2 HTC2 HULC HYCC1 IAPP ICAM1 ID1 IDH1 IDH2 IER3 IER5 IFI27 IFNA1 IFNA13 IFNG IFT88 IGF1 IGF1R IGF2 IGF2BP1 IGF2R IGFBP3 IGHVIV-44-1 IL12A IL12B
IL1A IL2 IL24 IL6 ING3 IRF1 ISCU ITIH1 ITPR1 JCAD JUN KDM4A KDR KIF18A KITLG KLF6 KMT2A KPNA2 KRAS KRT18 KRT8 LARGE1 LCN2 LDHA LDLRAD4
LEP LETMD1 LGALS1 LGALS3BP LGR5 LINC-ROR LINGO2 LMNB1 LOX LTF LYVE1 MACROD2 MAD1L1 MAGT1 MAK16 MALAT1 MAML1 MAN2A1 MAP1S MAP2K1 MAP2K7 MAPK1 MAPK14 MAPK3 MAPK8
MAPKAPK2 MARCKS MARCKSL1 MAT1A MAT2A MAVS MBD2 MCL1 MDM2 MEF2D MEG3 MEN1 MET METTL13 MGMT MICA MIR107 MIR10B MIR122 MIR1246 MIR1247 MIR1301 MIR142 MIR145 MIR146A
MIR148A MIR149 MIR150 MIR152 MIR155 MIR15A MIR17HG MIR181A1 MIR183 MIR196A1 MIR200A MIR208A MIR21 MIR210 MIR214 MIR216B MIR22 MIR222 MIR224 MIR23A MIR29A MIR29C MIR30A MIR31 MIR32
MIR338 MIR34A MIR34B MIR372 MIR375 MIR378A MIR424 MIR433 MIR449A MIR483 MIR490 MIR499A MIR503 MIR525 MIR608 MIR675 MIR7-3HG MIR935 MIRLET7B MLH1 MMP2 MMP9 MOB2 MPO MRGPRF
MSI1 MSLN MT-CO2 MT1DP MT1H MTDH MTG1 MTHFR MTOR MTR MTRR MTUS1 MUC1 MUL1 MUTYH MXD1 MYC MYO5B NANOG NAT2 NBN NCOA2 NCOR1 NDC80 NDRG1
NDRG2 NEAT1 NF2 NFE2L2 NFKB1 NFKBIA NHERF1 NKD1 NLK NLRP2 NLRP3 NME1 NNMT NOP16 NOTCH1 NOX4 NPC2 NPM1 NPTN-IT1 NQO2 NR0B2 NR1H4 NR1I3 NR4A1 NRAS
NSD1 NSD3 NUDCD3 NUDT7 NUMB NUP98 NUPR1 OAT ODC1 OGFR OGG1 OGT OSGIN1 PAEP PARG PCA3 PCLAF PCNA PDCD4 PDGFRA PDGFRB PDK4 PDRG1 PEMT PGAM1
PGF PHB1 PHGDH PIK3CA PIK3CB PIK3CD PIK3CG PIK3R1 PIM1 PINX1 PIWIL1 PKM PLA2G6 PLAAT4 PLAU PLK1 PLK2 PLS1 PML PNO1 PNPLA3 POLE POMC POU5F1 PPARA
PPARG PPID PPIF PPIG PPIL3 PPOX PRDM2 PRDX1 PRDX2 PRICKLE1 PRICKLE2 PRKAA1 PRKAA2 PRKAB1 PRKCE PRKN PROM1 PSMA4 PSMD10 PSMD14 PSMD9 PTBP1 PTEN PTER PTGER3
PTGS2 PTK2 PTK2B PTPA PTPN11 PTPRO PTTG1 PTTG2 PYGO2 RAB5A RAC1 RACK1 RAE1 RAF1 RARA RASSF1 RBFOX2 RBMS3 RBX1 RECQL REG3A RELA RGN RGS5 RHO
RIN2 RIOX2 RIT1 RNASE3 RNASE7 RNGTT ROBO1 ROS1 RPIA RPL29 RPS6 RTP3 RUNX2 S100A6 SATB1 SCD SCPEP1 SCT SCTR SDC1 SERPINA1 SERPINA11 SERPINB3 SERPINB4 SERPINC1
SERPINE1 SESN2 SETD2 SH3BP4 SIRT1 SIRT6 SIRT7 SIX3 SLC11A2 SLC25A21 SLC2A1 SLC38A9 SLC39A6 SLC3A2 SLC40A1 SLC5A5 SLC66A3 SLC7A5 SLCO1B1 SLCO2B1 SLCO5A1 SLCO6A1 SMPD1 SMURF1 SNCG
SNHG11 SNX10 SOCS6 SOD2 SPATA21 SPHK1 SPOP SPP1 SPRY2 SPZ1 SRD5A2 SRMS SRRM2 SRSF1 SRY ST13 ST20 STAC3 STARD13 STAT3 STK11 STS SULF1 SUZ12 SYCP1
TAGLN TAT TBC1D9 TBX3 TCF4 TCF7L2 TCHP TCIM TEAD1 TERT TFPI2 TGFA TGFB1 TGFBR2 THEM4 THY1 TIAM2 TICAM2 TIGAR TIMP2 TIPE2 TK1 TLR4 TLR9 TMED7
TMED7-TICAM2 TMEM132D TMEM45A TMEM82 TNF TNFRSF10A TNFRSF11B TNFRSF12A TNFRSF6B TNFSF10 TNFSF13 TNK2 TNS1 TOX3 TP53 TP53INP1 TPM3 TRIB2 TRIM21 TRIM24 TRIM3 TRIM71 TRIO TRIP10 TRO
TSC1 TSG101 TTC39A TTLL9 TWIST1 TXNDC5 UBA2 UBASH3B UBTF UCA1 UCN UFC1 UGDH UGT1A1 UGT1A7 UGT1A9 UGT2B7 URGCP VASH2 VASN VCAN VEGFA VPS53 VRK1 VRK3
WDR17 WDR5 WLS WNT3A WSCD1 WSPAR WWP2 XAF1 XPA XPC XPO1 XPO4 XRCC1 XRCC4 XRCC5 YAP1 YIF1A YOD1 YY1AP1 ZBTB20 ZDHHC2 ZEB2 ZFP36 ZHX2 ZMYM2
ZNF395 ZNF689 ZNRD2 ZSCAN22
